Transcription factor: ZNF12 (zinc finger protein 12)
Species: Homo sapiens
Database: TransmiR v3, ChIP-seq

Level 1: binding at a predicted promoter (57):
- hsa-mir-101-2
- hsa-mir-12118
- hsa-mir-12136
- hsa-mir-1258
- hsa-mir-1301
- hsa-mir-1302-10
- hsa-mir-1302-3
- hsa-mir-153-1
- hsa-mir-153-2
- hsa-mir-15a
- hsa-mir-16-1
- hsa-mir-1827
- hsa-mir-2467
- hsa-mir-2682
- hsa-mir-29b-2
- hsa-mir-29c
- hsa-mir-3122
- hsa-mir-3137
- hsa-mir-3180-1
- hsa-mir-3180-2
- hsa-mir-3180-3
- hsa-mir-3180-4
- hsa-mir-3613
- hsa-mir-3684
- hsa-mir-3907
- hsa-mir-422a
- hsa-mir-4440
- hsa-mir-4441
- hsa-mir-4451
- hsa-mir-4469
- hsa-mir-4503
- hsa-mir-4644
- hsa-mir-4677
- hsa-mir-4728
- hsa-mir-4793
- hsa-mir-4795
- hsa-mir-486-1
- hsa-mir-548i-1
- hsa-mir-548i-2
- hsa-mir-564
- hsa-mir-5696
- hsa-mir-5707
- hsa-mir-589
- hsa-mir-595
- hsa-mir-606
- hsa-mir-607
- hsa-mir-6132
- hsa-mir-6511a-1
- hsa-mir-6511a-2
- hsa-mir-6770-1
- hsa-mir-6770-2
- hsa-mir-6770-3
- hsa-mir-6806
- hsa-mir-6859-2
- hsa-mir-7-3
- hsa-mir-7161
- hsa-mir-885

Level 2: binding at a promoter supported by high-throughput data (24):
- hsa-mir-4733
- hsa-mir-3654
- hsa-mir-586
- hsa-mir-19b-1
- hsa-mir-92a-1
- hsa-mir-4470
- hsa-mir-6512
- hsa-mir-378a
- hsa-mir-6859-3
- hsa-mir-630
- hsa-mir-18a
- hsa-mir-19a
- hsa-mir-5009
- hsa-mir-1278
- hsa-mir-5094
- hsa-mir-17
- hsa-mir-5001
- hsa-mir-1253
- hsa-mir-499a
- hsa-mir-375
- hsa-mir-3160-1
- hsa-mir-4781
- hsa-mir-4485
- hsa-mir-20a
